Organism: Rattus norvegicus
Source: PathWhiz, Enrichment Map gene sets
Note: members projected from human orthologs

Genes (10):
Aldoa, Eno1, G6pc1, Galm, Gpi, Hk2, Pfkm, Pgam2, Pklr, Tpi1l2

Pathway: Glycolysis
Identifier: PW088336
